# 16651414-Supp3

Organism: Homo sapiens
Source: Harmonizome dataset GeneSigDB Published Gene Signatures
Set type: PubMedID
Association: gene-PubMedID associations by PubMedID of publication reporting gene signature
Measurement: association by data aggregation

Genes (371):
ABCA3, ABCC4, ACSL3, ACSL5, ACTA2, ACTG2, ACTN1, ACVR1, ADAM12, ADAM8, ADAMTS12, ADORA2A, AFG2B, AGMAT, AGPAT2, AHNAK, AIFM2, AIM2, ANKRD22, ANO1, ANXA7, AOC3, AOPEP, APOE, AQP1,
ASPHD2, ATL1, ATP13A4, ATP8A1, ATXN7, BGN, BIRC3, BMAL2, BOC, BTN3A1, BTN3A3, BUB3, C1orf116, C1orf174, C1RL, C1S, C2CD2, C9orf72, CACHD1, CADM1, CALD1, CALHM6, CAPN2, CARD19, CASP10,
CASS4, CAV1, CAVIN1, CBS, CCDC15, CCDC69, CCDC88C, CD274, CD38, CD81, CDCA3, CDCP1, CEBPD, CENPA, CEP41, CEP55, CGAS, CHCHD1, CHMP3, CLEC2D, CLEC7A, CNIH3, CNN2, CNPY4, COL8A1,
COPS8, COPZ2, CTNND2, CTSS, CUL2, CX3CR1, CYBA, DAAM1, DACT3, DAZAP1, DDAH1, DDR2, DDX50, DESI1, DHX34, DIPK1B, DLC1, DNAAF9, DNAJC9, DRAM1, DRC9, DTX3L, E2F5, ECE2, EDN2,
EDNRA, EFNA3, ELAPOR2, ELL, EMC3, ENDOD1, ENPP1, EPB41, EPHA3, ERAP1, ERBB4, ERO1B, ETV6, ETV7, EXTL2, FAM53B, FAP, FBL, FBRSL1, FBXL14, FBXO32, FBXW2, FERMT2, FERRY3, FHL1,
FKBP9P1, FLNA, FLNC, FOXJ2, FOXM1, FSTL1, GABBR1, GABPB1, GALM, GBP4, GBP5, GLRX, GPC1, GRK3, GRWD1, GSTA1, GTF2I, GTSE1, GYG1, GZMA, H19, H2AC6, H2AC8, H4C12, H4C8,
HCP5, HEATR1, HERPUD1, HSH2D, HSPA4, HSPG2, ICAM1, IFI30, IGLC2, IGLJ3, IGLL5, IL12RB1, IL15, IL15RA, IL27RA, IL32, INTS13, IRAG1, IRF1, ISCU, ITGB5, ITGB7, KANK2, KATNAL1, KBTBD8,
KCNMB1, KCTD1, KIDINS220, KLHDC10, KLRC1, LAG3, LAMA2, LAP3, LARS1, LGR6, LIMS2, LIN28A, LINC00312, M6PR, MAGI3, MAGOHB, MAP2K1, MAPK7, MBOAT2, MCM10, MCMBP, MDFI, ME2, MICB, MIMS2,
MINPP1, MIR155, MKI67, MMGT1, MPRIP, MRTO4, MSRB3, MTSS1, MXRA7, MXRA8, MYH10, MYH9, MYL9, MYLK, MYNN, MYO7A, NAV3, NBN, NCF1, NCOA1, NDUFV1, NFE2L3, NFKB2, NFKBIE, NME3,
NME7, NOC3L, NOP16, NOP2, NOSTRIN, NPR2, NPR3, NR1H3, NSMCE4A, NUP93, OBSL1, OR2I1, PALM2AKAP2, PANX1, PARP8, PARVA, PARVB, PCDH18, PCOLCE2, PCSK6, PCSK7, PDE5A, PDGFD, PERP, PHB2,
PHF19, PICALM, PIM2, PLCL2, PLGRKT, PLSCR3, PNKD, POGLUT1, PPA1, PPIF, PPP1R15B, PPP1R1B, PQBP1, PRICKLE1, PRR13, PSAP, PSMA5, PSMB10, PSMB2, PSMB8, PSMB9, PSMG4, PTPN21, PTPN6, PTPRZ1,
PUS1, RABGAP1, RAP2B, RARS1, RASGEF1A, RCAN1, RCL1, RELB, RFLNB, RFX5, RGS1, RGS4, RGS5, RILPL2, RIMKLB, RIT1, RNF207, RPS21, RTN4, RUNX1, SAV1, SCML1, SEC23IP, SEMA5A, SGPL1,
SH3PXD2A, SIAH2, SKAP1, SLC2A6, SLC4A1AP, SLC4A3, SLC7A1, SLIT3, SMIM10L2A, SMTN, SNAI2, SNORA16A, SNURF, SNX21, SOCS3, SOD2, SORT1, SPEG, SPOCK1, SPRED2, SRGN, SRPX2, STAMBPL1, STARD13, STAT1,
STYK1, TAGAP, TAGLN, TAP1, TAPBPL, TCOF1, TEAD4, TGFB1I1, THBS4, TIAL1, TIMP3, TLN2, TLR2, TMEM134, TMEM192, TMEM61, TNFAIP2, TNFRSF14, TNFRSF1B, TOP6BL, TPM2, TRABD, TRAF3, TRAFD1, TREX1,
TTC28, TTC3, TUBG2, TYMP, TYSND1, UACA, VCAM1, VPS37D, VSNL1, WARS1, XPNPEP1, YBX3, ZBTB43, ZCCHC24, ZCCHC9, ZFP42, ZFYVE1, ZMIZ2, ZNF385D, ZNF512B, ZNF625

Study: PMID:16651414
Link: http://genesigdb.org/genesigdb/signaturedetail.jsp?signatureId=16651414-Supp3
